# oxysterol 7-alpha-hydroxylase activity

Organism: Canis lupus familiaris
Source: Gene Ontology annotations
Aspect: molecular function
Evidence codes: IEA electronic annotation

Catalysis of the reaction: 7-oxocholesterol + H+ + NADPH = 7alpha-hydroxycholesterol + NADP+.

Genes annotated directly (2):
- CYP39A1 (cytochrome P450 family 39 subfamily A member 1): enables, IEA
- CYP7B1 (cytochrome P450 family 7 subfamily B member 1): enables, IEA

Identifier: GO:0008396
Parent terms: is a steroid 7-alpha-hydroxylase activity
